Structure: muscle cell of ventral oblique muscle 6
Species: Drosophila melanogaster
Database: Alliance of Genome Resources curated wild-type expression
Description: Any muscle cell (FBbt:00005074) that is part of some ventral oblique muscle 6 (FBbt:00058449).
Identifier: FBbt:00000622
Synonyms: muscle cell of A2-7 ventral oblique muscle 6; muscle cell of abdominal ventral oblique muscle 6; muscle cell of muscle 17; muscle cell of muscle 17 - ventral external oblique; VO6 cell
Parent terms: is a A1-7 ventral oblique muscle cell; part of ventral oblique muscle 6
Child terms with annotated genes: muscle cell of abdominal 2 ventral oblique muscle 6 (3); muscle cell of abdominal 7 ventral oblique muscle 6 (3)

Genes expressed here (6):
- caps (capricious): (embryonic stage, RNA in situ) PMID:9641918; (embryonic stage, in situ reporter) PMID:9641918
- fray (frayed): (embryonic stage 15, RNA in situ) PMID:11163267; (embryonic stage 16, RNA in situ) PMID:11163267; 1 more
- Ptx1 (Ptx1): (embryonic stage 16, in situ reporter) PMID:9431811
- rost (rolling stone): (embryonic stage 16, in situ reporter) PMID:9230076; (embryonic stage 15, in situ reporter) PMID:9230076
- shakB (shaking B): (embryonic stage 14, RNA in situ) PMID:10079511
- side-IV (sidestep IV): (embryonic stage 14, RNA in situ) PMID:28829740

Further genes annotated to more specific terms (3):
- mtSSB (mitochondrial single stranded DNA-binding protein)
- nau (nautilus)
- Tl (Toll)
